# CARD domain binding

Organism: Bos taurus
Source: Gene Ontology annotations
Aspect: molecular function
Evidence codes: IEA electronic annotation

Binding to a CARD (N-terminal caspase recruitment) domain, a protein-protein interaction domain that belongs to the death domain-fold superfamily. These protein molecule families are similar in structure with each consisting of six or seven anti-parallel alpha-helices that form highly specific homophilic interactions between signaling partners. CARD exists in the N-terminal prodomains of several caspases and in apoptosis-regulatory proteins and mediates the assembly of CARD-containing proteins that participate in activation or suppression of CARD carrying members of the caspase family.

Genes annotated directly: enables, IEA (5):
CARD11, CARD9, NOD1, NOD2, RIPK2

Identifier: GO:0050700
Parent terms: is a protein domain specific binding
